Organism: Mus musculus
Source: miEAA, NPInter mature

microRNAs (28):
mmu-miR-15a-5p, mmu-miR-15b-5p, mmu-miR-16-5p, mmu-miR-188-5p, mmu-miR-1907, mmu-miR-192-5p, mmu-miR-193a-3p, mmu-miR-195a-5p, mmu-miR-215-5p, mmu-miR-24-3p, mmu-miR-322-5p, mmu-miR-324-5p, mmu-miR-326-3p, mmu-miR-330-5p, mmu-miR-335-5p, mmu-miR-346-5p, mmu-miR-365-3p, mmu-miR-497a-5p, mmu-miR-503-5p, mmu-miR-532-5p, mmu-miR-615-3p, mmu-miR-6342, mmu-miR-6353, mmu-miR-6370, mmu-miR-6413,
mmu-miR-6419, mmu-miR-7061-3p, mmu-miR-7220-3p

microRNA set: NONMMUG016185
